GOBP_NEGATIVE_REGULATION_OF_MITOCHONDRIAL_OUTER_MEMBRANE_PERMEABILIZATION_INVOLVED_IN_APOPTOTIC_SIGNALING_PATHWAY
Mus musculus, MSigDB 2026.2.Mm, GO biological process

negative regulation of mitochondrial outer membrane permeabilization involved in apoptotic signaling pathway

Exact source: GO:1901029

Members (13):
Acaa2, Bak1, Bcl2l1, Bok, Ckmt1, Fzd9, Gclc, Hspa1a, Ier3, Mpv17l, Slc25a5, Slc35f6, Tmem14a
